Pathway: TAK1-dependent IKK and NF-kappa-B activation
Species: Rattus norvegicus
Database: Reactome, Enrichment Map gene sets
Identifier: R-RNO-445989.1
Note: members projected from human orthologs

Genes (29):
- Ager (advanced glycosylation end product-specific receptor)
- App (amyloid beta precursor protein)
- Casp8 (caspase 8)
- Chuk (component of inhibitor of nuclear factor kappa B kinase complex)
- Hmgb1 (high mobility group box 1)
- Hmgb1l1 (high mobility group box 1 like 1)
- Hmgb1l2 (high mobility group box 1 like 2)
- Ikbkb (inhibitor of nuclear factor kappa B kinase subunit beta)
- Ikbkg (inhibitor of nuclear factor kappa B kinase regulatory subunit gamma)
- LOC134483981 (high mobility group protein B1-like)
- Lrrc14 (leucine rich repeat containing 14)
- N4bp1 (Nedd4 binding protein 1)
- Nfkb2 (nuclear factor kappa B subunit 2)
- Nfkbia (NFKB inhibitor alpha)
- Nfkbib (NFKB inhibitor beta)
- Nkiras1 (NFKB inhibitor interacting Ras-like 1)
- Nkiras2 (NFKB inhibitor interacting Ras-like 2)
- Nlrc5 (NLR family, CARD domain containing 5)
- Nlrx1 (NLR family member X1)
- Rela (RELA proto-oncogene, NF-kB subunit)
- Rps27a (ribosomal protein S27a)
- S100b (S100 calcium binding protein B)
- Traf2 (Tnf receptor-associated factor 2)
- Traf6 (TNF receptor associated factor 6)
- Ubb (ubiquitin B)
- Ubbl1 (ubiquitin B like 1)
- Ubc (ubiquitin C)
- Usp14 (ubiquitin specific peptidase 14)
- Usp18 (ubiquitin specific peptidase 18)
